Organism: Canis lupus familiaris
Source: Gene Ontology annotations
Aspect: biological process
Evidence codes: IEA electronic annotation

Genes annotated directly (1):
- LGALS3 (galectin 3): involved in, IEA

Further genes annotated to more specific terms (1):
- ZBTB7B (zinc finger and BTB domain containing 7B)

GO term: negative regulation of NK T cell activation
Any process that stops, prevents, or reduces the frequency, rate or extent of natural killer T cell activation.
Identifier: GO:0051134
Synonyms: down regulation of NK T cell activation; down-regulation of NK T cell activation; downregulation of NK T cell activation; negative regulation of natural killer T cell activation; negative regulation of natural T cell activation; negative regulation of NK T lymphocyte activation
Parent terms: is a negative regulation of alpha-beta T cell activation; is a regulation of NK T cell activation
Regulates: negatively regulates NK T cell activation
Child terms with annotated genes: negative regulation of NK T cell proliferation (1)
